Gene set: 16423883-Table3S
Species: Homo sapiens
Database: Harmonizome dataset GeneSigDB Published Gene Signatures
Study: PMID:16423883
Link: http://genesigdb.org/genesigdb/signaturedetail.jsp?signatureId=16423883-Table3S
Set type: PubMedID
Association: gene-PubMedID associations by PubMedID of publication reporting gene signature
Measurement: association by data aggregation

Genes (19):
HMGCR, B4GALT3, PRLR, SDC4, LINGO4, PCP4L1, CYP7B1, CYP17A1, CDKN1A, NRL, DBP, BHLHE40, NGEF, LECT2, EIF1AX, SULT2A1, DDIT4, FER, SERINC3
